microRNA set: positive regulation of tau-protein kinase activity (GO:1902949)
Species: Homo sapiens
Database: miEAA, GO Annotations mature

microRNAs (2):
hsa-miR-125b-1-3p, hsa-miR-26b-5p
